# collateral sprouting in absence of injury (GO:0048669)

Organism: Homo sapiens
Source: miEAA, GO Annotations indirect mature

microRNAs (83):
- hsa-miR-197-5p
- hsa-miR-4484
- hsa-miR-490-5p
- hsa-miR-579-3p
- hsa-miR-4495
- hsa-miR-3646
- hsa-miR-548e-3p
- hsa-miR-17-5p
- hsa-miR-664b-3p
- hsa-miR-944
- hsa-miR-5584-5p
- hsa-miR-190a-3p
- hsa-let-7d-5p
- hsa-miR-548f-3p
- hsa-miR-423-3p
- hsa-miR-5696
- hsa-miR-3620-3p
- hsa-miR-551b-5p
- hsa-miR-4786-5p
- hsa-miR-670-3p
- hsa-miR-20a-5p
- hsa-let-7g-3p
- hsa-miR-16-5p
- hsa-miR-298
- hsa-miR-424-3p
- hsa-let-7a-5p
- hsa-miR-6073
- hsa-miR-1260b
- hsa-miR-522-3p
- hsa-miR-548az-3p
- hsa-miR-7111-3p
- hsa-let-7a-2-3p
- hsa-miR-5011-5p
- hsa-miR-532-3p
- hsa-miR-1229-5p
- hsa-miR-3662
- hsa-miR-1238-3p
- hsa-miR-144-3p
- hsa-miR-15a-5p
- hsa-miR-130a-3p
- hsa-miR-4311
- hsa-miR-4709-3p
- hsa-miR-302b-5p
- hsa-miR-3672
- hsa-miR-3908
- hsa-miR-424-5p
- hsa-miR-328-3p
- hsa-miR-6502-3p
- hsa-miR-3924
- hsa-miR-500a-5p
- hsa-miR-548ad-3p
- hsa-miR-6838-5p
- hsa-miR-3606-5p
- hsa-miR-222-3p
- hsa-miR-548ar-3p
- hsa-miR-224-3p
- hsa-miR-3120-3p
- hsa-miR-1276
- hsa-miR-5582-3p
- hsa-miR-297
- hsa-miR-302d-5p
- hsa-miR-583
- hsa-miR-195-5p
- hsa-miR-6864-3p
- hsa-miR-455-3p
- hsa-miR-545-5p
- hsa-miR-567
- hsa-miR-106b-5p
- hsa-miR-520c-3p
- hsa-miR-4698
- hsa-miR-3132
- hsa-miR-497-5p
- hsa-miR-6780a-3p
- hsa-miR-548a-3p
- hsa-miR-101-3p
- hsa-miR-6881-3p
- hsa-miR-6504-3p
- hsa-miR-106a-5p
- hsa-miR-15b-5p
- hsa-miR-5093
- hsa-miR-484
- hsa-miR-3688-3p
- hsa-miR-196a-5p
